FOXD4L5 (forkhead box D4 like 5)
Homo sapiens, ChEA3 tissue library, pancreas

Content: genes co-expressed with the factor in samples of this tissue

Co-expressed genes (300):
SPATA31A3, TUBB8, REXO1L6P, ZNF646P1, SHISA9, RP11-9J18.1, SPATA31B1P, RP11-114H7.2, PRR20A, PRR20B, PRR20D, PRR20E, SLC29A4P2, RP13-580B18.2, AC136616.1, PRR20C, FAM90A2P, ABCD1P2, TCP10L3, RP11-169L17.3, RP11-332P22.2, SLC6A10P, AC008072.1, ANTXRL, CT476828.21,
CT476828.5, FAM166AP6, GALR1, ABCA9, PPP1R26P2, USP6, ZKSCAN3, CCDC144NL, IGFL4, SLCO1A2, NUP210P1, ERVW-1, OR7E94P, SFTPB, SPATA31A1, AKR1B15, HLA-L, PCSK5, SULT1C5P, CPN2, RP11-402K9.1, FGF13, DMRTC2, RP11-12A20.6, GOLGA8R,
CCDC125, AL023806.1, SPATA31E1, APOL4, RP11-104C4.2, ZNF670-ZNF695, NTRK3, BPIFA3, RP11-726G1.1, OR9G3P, USP17L23, SLC22A25, ROCK1P1, CYP4A11, GRIN2B, KIAA2012, RP11-231I13.2, RP11-486O13.3, KCNA1, NEGR1, RARRES2P7, TUBB8P5, KLRD1, USP17L2, SLC27A5,
UBQLN3, MTND2P20, TBC1D3P5, USP17L15, SPATA31E2P, GJA8, KYNU, ZC3H11D, RP11-455G16.1, MTCO1P9, B4GALNT2, CYB5R5, ABCC11, FAM47DP, CECR7, RP11-432M8.5, TEX9, SIGLEC21P, UTS2B, RP11-822E23.6, LMAN1L, MYORG, CETN1, TPH2, CLUHP11,
TOGARAM2, CTD-2535P7.2, SLC14A2, OR10U1P, CDH8, TTC34, SPATA31D2P, CYB5R4, COL20A1, PATE4, KATNAL2, POU2AF1, MYCLP2, AQP7P5, TEKTL1, SERPINA13P, STK33, DNAH11, KLF8, RGR, ALG11, SLC7A15P, KCNV1, GADL1, CHP2,
TTC24, PDZD9, MED15P7, OR11A1, ZNF519, RP11-548K12.5, MGAT4C, FPGT-TNNI3K, RP11-395L14.13, DLGAP2, SPATA31D3, MROH4P, DUX4L34, CFAP92, CLUHP5, PABPC1P12, CHAT, INO80C, SALL1P1, ZAN, RDH16, SHC4, NPAP1P4, KCNB1, ANKRD20A19P,
EPS15P1, CT476828.20, DNAJB8, PES1P1, PCDHA4, RP11-536C10.21, OPN1MW3, CMSS1, LINC00680, CAPS2, GOLGA6L22, RP5-1000K24.2, HNRNPA1P54, PRDM13, NOS2P3, WTIP, MTRFR, RP11-1212A22.7, TBC1D29P, ORC6, SLC2A5, CYP11B2, ZNF562, BAGE2, PRAMEF25,
GOLGA2P11, MPP4, RP11-124L9.2, ZNF200, NXF4, OR4A21P, FAM169BP, TBC1D28, HELB, DNM1P34, MYH13, REXO1L1P, RP11-21C4.5, RP11-452D2.2, CYP2E1, HERC2P4, RPL3L, SPATA31D5P, HTRA4, LECT2, CH507-254M2.6, TPCN2, RP11-583F24.3, IRX6, AC136352.1,
CTCFL, OLA1P3, OR2T27, GLDCP1, RP11-989E6.11, POLR1HASP, RP5-1063M23.3, AC105342.1, CST9, SMG1P7, AZGP1P1, SIGLEC8, WDR89, LRTM2, SIGLEC29P, GS1-590J6.2, C2CD3, ABCA6, KRT38, DNM1P51, TEX13D, RP11-98J23.1, SFTA3, KIN, GOLGA8EP,
SMAD2, USP17L7, HM190170.1, SPATA31A6, SUCLG2P4, RP11-10O17.1, ABCB10P1, ACTRT1, GOLGA8F, FKBP4P8, FP325317.1, OR2T3, DUX4L45, BX004987.1, EPHA3, ACSM5P1, RP11-407P18.1, AC002523.1, CICP11, DNAAF4, ACSM2A, SPATA31D1, RP11-381O7.3, C16orf78, OTOL1,
RBM22P6, C4BPB, KCNT1, MCF2L2, IZUMO1R, ADH4, LPA, CASP10, CACNG3, WDR31, RP13-150K15.1, PARP15, TRIM80P, MED15P1, AC008132.13, PLA2G2F, ROPN1, MED9, TTC7B, DRC11L, TMC2, CFAP69, RP11-307A17.2, PPIP5K2, MTCO1P47,
EFCAB12, C12orf76, OR4C4P, DYNAP, ACE3P, PLA2G4D, MRPS5, ZSCAN5B, FRG2LP, KRT76, LILRB5, PRAMENP, COL6A5, ANKLE1, TMEM95, CSPG4P12, RP1-274L7.4, MYOM3, TLR12P, AC127383.1, CYP2G2P, INSRR, PCARE, BPIFB4, NOBOX
